lacrimal apparatus disease
Rattus norvegicus, Rat Genome Database disease ontology annotations

An eye disease that affects the lacrimal apparatus (the lacrimal gland and its related structures) which moisten and drain the eye.

Identifier: DOID:1400
Synonyms: lacrimal apparatus diseases
Parent terms: is a eye disease
Child terms with annotated genes: LADD syndrome (3); aplasia of lacrimal and salivary glands (1); dry eye syndrome (98); excessive tearing (4); lacrimal duct obstruction (9); acute inflammation of lacrimal passage (3); Alacrima (7); Congenital Alacrima (1); dacryocystitis (3)
Evidence codes: ISO sequence orthology

Genes annotated directly (1):
- Irx5 (iroquois homeobox 5): ISO from CTD PMID:22581230

Further genes annotated to more specific terms (121):
Aaas, Adipoq, Adss1, Afg3l2, Aire, Anxa1, Apoe, Aqp5, Atp6ap1, Awat2, Bdnf, Bst2, C3, Ca1, Ca2, Calml5, Cast, Ccl20, Ccl4, Ccr2, Ccr5, Ccr7, Cd40lg, Col5a1, Crp,
Ctla4, Cyp19a1, Cyp1a1, Cyp1b1, Dgkq, Dkc1, Dnm1l, E2f1, Far2, Fas, Fcgr2a, Fgf10, Fgfr2, Fgfr3, Frem2, Gdi1, Gdnf, Gmppa, Gtf2i, Hmox1, Hnrnph1, Hspa4, Icam1, Id3, Ifng,
Igsf3, Il10, Il12a, Il13, Il17a, Il18, Il1b, Il1rn, Il2, Il23r, Il2ra, Il4, Il6, Invs, Irak1bp1, Itsn2, Lig3, Lta, Map3k14, Mmp3, Mmp9, Muc1, Muc16, Muc19, Muc4,
Muc5ac, Muc5b, Ncf1, Nefl, Nfib, Nfkbia, Nrtn, Ophn1, Phip, Pltp, Polr3a, Pon1, Prdm1, Ptpn22, Ptprq, Pttg1, Reg1a, Rorc, RT1-Ba, RT1-Bb, RT1-Db1, Sack1h, Samd9, Satb1, Scn8a,
Selp, Slc12a2, Sod1, St14, Stat4, Tbl1xr1, Tgfb1, Tgm1, Thbs1, Tlr2, Tlr3, Tlr4, Tmem208, Tnf, Tnfaip3, Tnfsf13b, Tnip1, Tp63, Traf3ip2, Vim, Vip
